PMC9538974-JCB 202111137 TableS3.xlsx-AD16 EX527 Down Genes GO BP-Unnamed 50
Homo sapiens, Enrichr library Rummagene signatures

Study: PMC9538974
Set type: gene sets mined from supplementary tables of open-access papers
Resource: https://rummagene.com/

Labelled down (19):
WFDC1, ABI3BP, SOCS3, SESN1, SRSF6, MTARC1, SCUBE1, ACADM, ID1, SORBS1, APOD, GJA1, MYH11, COL1A1, COL5A1, ANGPT1, NGFR, PDE3B, GLI2
